Organism: Schizosaccharomyces pombe
Source: PomBase single-locus phenotype annotations

Genes whose perturbation gives this phenotype (2):
- aps1 (diadenosine 5',5'''-p1,p6-hexaphosphate hydrolase Aps1): aps1delta (deletion, gel electrophoresis) PMID:35012333
- pqr1 (ubiquitin-protein ligase E3): pqr1delta (deletion, Substance quantification) PMID:34147496; pqr1delta (deletion, gel electrophoresis) PMID:35012333

Phenotype: increased cellular polyphosphate level
A cell phenotype observed in the vegetative growth phase of the life cycle in which the amount of polyphosphate measured in a cell (total or free) is higher than normal.
Identifier: FYPO:0007816
Synonyms: increased cellular polyphosphate level during vegetative growth
Parent terms: is a increased level of substance in cell during vegetative growth
